ZTTK syndrome
Mus musculus, Rat Genome Database disease ontology annotations

A syndrome characterized by delayed psychomotor development and intellectual disability that has material basis in heterozygous mutation in the SON gene on chromosome 21q22.

Identifier: DOID:0060953
Synonyms: SON-RELATED CONDITION; Zhu-Tokita-Takenouchi-Kim syndrome; ZTTK MULTIPLE CONGENITAL ANOMALIES-MENTAL RETARDATION SYNDROME; ZTTKS
Parent terms: is a autosomal dominant disease; is a intellectual disability; is a syndrome; is a Musculoskeletal Abnormalities; is a Multiple Abnormalities; is a Psychomotor Disorders
Evidence codes: IAGP association of genotype and phenotype; ISO sequence orthology

Genes annotated directly (1):
- Son (Son DNA binding protein): IAGP from MouseDO; ISO from OMIM; ISO from ClinVar PMID:25590979; 3 more
